Disease: Synpolydactyly 2
Species: Rattus norvegicus
Database: Rat Genome Database disease ontology annotations
Identifier: DOID:9001994
Synonyms: FBLN1-RELATED CONDITION; SPD2; SYNPOLYDACTYLY, 3/3-PRIME/4, ASSOCIATED WITH METACARPAL AND METATARSAL SYNOSTOSES; SYNPOLYDACTYLY TYPE 2
Parent terms: is a synpolydactyly; is a polydactyly; is a Congenital Foot Deformities; is a Congenital Hand Deformities
Evidence codes: ISO sequence orthology

Genes annotated directly (1):
- Fbln1 (fibulin 1): ISO from ClinVar PMID:25741868
